Pregranulosa  cell, Fetal ovary
Mus musculus, CellMarker 2.0

Papers: Two distinct pathways of pregranulosa cell differentiation support follicle formation in the mouse ovary. Proceedings of the National Academy of Sciences of the United States of America 2020 (PMID 32759216)
Tissue: Fetal ovary
Condition: normal

Marker genes (4):
- Foxl2 (forkhead box L2): experiment (PMID 32759216)
- Kitl (kit ligand): experiment (PMID 32759216)
- Wnt4 (WNT family member 4): experiment (PMID 32759216)
- Wnt6 (WNT family member 6): experiment (PMID 32759216)
